Organism: Drosophila melanogaster
Source: FlyBase gene groups

Members (7):
Bap55, Bicra, Brd7-9, Bap60, mor, brm, Act5C

Gene group: Non-canonical brahma associated proteins complex (NCBAP)
Identifier: FBgg0001645
Parent terms: subgroup of Brahma complexes (BRM)
